HLA-DOB
Homo sapiens, Harmonizome dataset Pathway Commons Protein-Protein Interactions

major histocompatibility complex, class II, DO beta. HLA-DOB belongs to the HLA class II beta chain paralogues. This class II molecule is a heterodimer consisting of an alpha (DOA) and a beta chain (DOB), both anchored in the membrane. It is located in intracellular vesicles. DO suppresses peptide loading of MHC class II molecules by inhibiting HLA-DM. Class II molecules are expressed in antigen presenting cells (APC: B lymphocytes, dendritic cells, macrophages). The beta chain is approximately 26-28 kDa and its gene contains 6 exons. Exon one encodes the leader peptide, exons 2 and 3 encode the two extracellular domains, exon 4 encodes the transmembrane domain and exon 5 encodes the cytoplasmic tail. [provided by RefSeq, Jul 2008] (NCBI Entrez Gene Database, 3112)

Link: http://www.ncbi.nlm.nih.gov/gene/3112
Set type: interacting protein
Association: protein-protein associations from low-throughput or high-throughput protein-protein interaction data
Measurement: association by data aggregation

Genes (4):
HLA-DMB, HLA-DOA, CD82, CD63
